Organism: Homo sapiens
Source: Harmonizome dataset GeneSigDB Published Gene Signatures
Set type: PubMedID
Association: gene-PubMedID associations by PubMedID of publication reporting gene signature
Measurement: association by data aggregation

Genes (34):
- BCL2A1 (BCL2 related protein A1)
- IL11 (interleukin 11)
- PDE4D (phosphodiesterase 4D)
- CEACAM5 (CEA cell adhesion molecule 5)
- ANXA13 (annexin A13)
- FGG (fibrinogen gamma chain)
- DUSP10 (dual specificity phosphatase 10)
- DENND2B (DENN domain containing 2B)
- ERBB3 (erb-b2 receptor tyrosine kinase 3)
- MUC5AC (mucin 5AC, oligomeric mucus/gel-forming)
- FZR1 (fizzy and cell division cycle 20 related 1)
- HIF1A (hypoxia inducible factor 1 subunit alpha)
- ZNF217 (zinc finger protein 217)
- TNFAIP6 (TNF alpha induced protein 6)
- IFNGR2 (interferon gamma receptor 2)
- CEACAM6 (CEA cell adhesion molecule 6)
- EEF1A1 (eukaryotic translation elongation factor 1 alpha 1)
- BAX (BCL2 associated X, apoptosis regulator)
- NFIX (nuclear factor I X)
- WAS (WASP actin nucleation promoting factor)
- CSF3 (colony stimulating factor 3)
- MAP3K8 (mitogen-activated protein kinase kinase kinase 8)
- STAT5A (signal transducer and activator of transcription 5A)
- S100P (S100 calcium binding protein P)
- GYPE (glycophorin E (MNS blood group))
- IL4 (interleukin 4)
- ADRM1 (ADRM1 26S proteasome ubiquitin receptor)
- PTMS (parathymosin)
- ZFP36L2 (ZFP36 like 2 zinc finger CCCH-type)
- VTN (vitronectin)
- GDI2 (GDP dissociation inhibitor 2)
- FGB (fibrinogen beta chain)
- CDC42 (cell division cycle 42)
- ABCC5 (ATP binding cassette subfamily C member 5)

Gene list: 16207250-Table1
Study: PMID:16207250
Link: http://genesigdb.org/genesigdb/signaturedetail.jsp?signatureId=16207250-Table1
